Organism: Candida dubliniensis CD36
Source: Gene Ontology annotations
Aspect: biological process
Evidence codes: IEA electronic annotation

Genes annotated directly (1):
- ASC1 (40S ribosomal protein RACK1): acts upstream of or within, IEA

GO term: GCN2-mediated signaling
A series of reactions in which a signal is passed on to downstream proteins within the cell via GCN2 (also known as EIF2AK4), an intracellular protein kinase that is activated by stress signals, such as amino acid starvation.
Identifier: GO:0140469
Synonyms: EIF2AK4-mediated signaling
Parent terms: is a integrated stress response signaling
